Organism: Homo sapiens
Source: GenCC gene-disease validity submissions

Genes (1):
- MUSK (muscle associated receptor tyrosine kinase): strong (autosomal recessive, Genomics England PanelApp); strong (autosomal recessive, Labcorp Genetics (formerly Invitae)) PMID:20371544 PMID:24122059; strong (autosomal recessive, PanelApp Australia) PMID:8653786 PMID:15496425; definitive (autosomal recessive, ClinGen) PMID:8653786 PMID:15496425

Disease: congenital myasthenic syndrome 9
Identifier: MONDO:0014587
